# LHX8 (LIM homeobox 8)

Organism: Homo sapiens
Source: ChEA3 tissue library, prostate
Content: genes co-expressed with the factor in samples of this tissue

Co-expressed genes (300):
PPP1R3A LINC03043 DGAT2L7P RP11-541H12.1 OR6N1 PPDPFL HJV MYL1 TNNC1 RP11-96A1.4 FERD3L ACTA1 RP11-89M20.1 RP11-554D15.2 TRBV7-4 TRBV6-4 RP11-134G8.2 DEFT1P2 CTD-2367A17.1 TRBJ2-2 ASB10 NOX3 SMYD1 TRIM60P17 TRBJ2-2P
TRBV21-1 PF4V1 TRBV6-1 LMOD2 TRBV6-6 OR5K2 RP1-229K20.5 TRBV4-3 RP11-210H10__A.1 AF228730.8 TMEM244 VGLL2 RP11-513O17.1 HIGD1AP11 HSPB3 OR10AC1 RP11-766F14.2 TRBJ2-6 KLHL41 TRBV7-3 AC008427.2 XIRP2 APOBEC2 MYOZ2 ZSWIM2
MTCO2P33 OR6K4P RTP2 ARMH2 RP11-114M5.3 TRBV4-1 GS1-388B5.1 KLHL40 TRBV11-1 CLEC2L RPL32P9 TRBV5-1 AKR1D1P1 MYL3 AC018735.1 RP3-391O22.1 MIX23P1 RP11-451G4.2 PPP1R17 TNNI1 DCANP1 CD200R1L CASQ1 TBXT GLULP5
TRBV3-1 GSTA6P NCF1B AC073850.6 AC080125.1 TINAG KRT8P13 SLC35D3 RP11-402J7.2 ANKRD23 CTD-2186M15.1 RP11-815N9.2 TRDN HAUS1P1 LINC00265-2P ABHD17AP3 MYOT C6orf58 AF224669.3 CHRNA6 DUSP26 CACNA1S MUSTN1 SMCO1 TRBV29-1
BP-2171C21.5 SOFU1 TRBV30 CAV3 AL121578.7 PAX3 DCDC2C LY6G6F HNRNPA1P21 TREML1 ABC7-481722F1.1 RP11-329A14.1 TACR3 AL672296.1 NCR3 TREML4 CNN2P9 YIPF7 RP11-611L7.2 GIMAP1-GIMAP5 PRKAG3 ACTN2 LTA PPBP H4C12
MED28P8 TRIM55 CCR8 RP11-1081K18.1 RP5-966M1.4 RPS26P3 NCF1 SPHAR PTCRA TRBV19 LRRC53 FBXO40 YBX1P4 TREM1 ACTBP8 RP11-59O2.1 AC019206.1 NAT8 ANK1 SPTA1 LTB MYOM2 RP11-528A10.1 MYOC KLF14
AK3P3 CKMT2 ALG1L13P KLHL31 TRIM15 TMEM151B TXLNB WI2-1896O14.1 GYPA HHATL PF4 FABP3 GPR15 TMOD4 LRIT3 AC096582.9 YWHAEP5 RP4-814D15.2 TRIM54 GYPC GPR25 RP3-525L6.2 TNFRSF10C PXT1 MUC22
DMTN FAM162B TRBV20-1 RPL21P44 RPSAP15 INTS4P2 ASB5 BHLHE22 TRIM10 IL4 NCF1C FKBP6 HSPA8P15 TMCC2 RP11-116B13.1 CXCR2 LY6G6D AC055733.1 LST1 XIRP1 TAFA1 VNN2 LMX1A PGAM2 MEIKIN
TIMP4 RNF133 LRRC3B CALCR THEMIS RP11-652G5.2 ARPP21 RP1-179N16.3 ITLN1 RBBP4P3 RHAG RP11-460N20.7 RP11-427P5.3 CXCR1 PLN CLCN1 SPHKAP GAPDHP42 TUBB8P7 TAGAP MTLN EIF4EBP1P1 HK3 LY75-CD302 CTC-224D3.1
HMGCLL1 TRBV6-5 GPSM3 TREML3P CICP3 KCTD8 PAQR9 CLEC3B S100A1 MEOX2 CETN4P MYOZ3 SELL CMYA5 SNCA P2RY13 DOK2 KCNH7 NT5DC4 RP1-179P9.3 DEFA8P RP4-756H11.5 RP3-347M6.1 IP6K3 STX11
TSPO2 C5orf58 RP11-83M16.3 FCGR3B RP11-379K17.5 MGAM LEP RP11-411B10.4 PROK2 RP11-678L1.1 RP11-532F6.2 RP11-252I14.2 ZC2HC1B NKAIN2 SKP1P1 DOK3 CCL26 OTOF NCF2 SPMIP2 AC008592.3 TRAT1 PCARE RP1-131F15.2 AOAH
CD36 MYO1G STRADB RIIAD1 HSPB7 WBP1LP2 PLEK RP13-198D9.4 RP1-302G2.5 IGHVII-44-3 AC104058.1 CD48 CASQ2 UGT1A9 FCF1P1 LY6G6E SLC25A4 RP11-251G23.2 PEBP4 BNIP3P11 CRHR2 GDAP1L1 GIMAP7 PLSCR2 GCA
